Relations of Homo sapiens ZDHHC23 in MSigDB transcription factor motif sets, through Pathway Commons

ZDHHC23 has its expression controlled by POU1F1.